Organism: Gallus gallus
Source: miEAA, miRBase Seed family mature

microRNAs (2):
- gga-miR-6685-5p
- gga-miR-6705-5p

microRNA set: AGCAAUG
